# ubiquitin protein ligase activity (GO:0061630)

Organism: Danio rerio
Source: FishEnrichr library GO Molecular Function 2018
Set type: genes annotated to a Gene Ontology molecular function

Genes (119):
amfra, anapc1, anapc11, anapc5, ankib1a, ankib1b, arel1, arih1, arih1l, arih2, ark2ca, ark2cb, asb12a, asb12b, birc2, birc7, btr22, cbl, cblb, cblc, cbll1, cul1a, cul1b, cul2, cul3b,
cul4a, cul4b, cul5a, cul5b, fbxl17, fbxl18, fbxl3a, fbxl3b, fbxl3l, fbxl8, hace1, hecw1b, hecw2a, hecw2b, huwe1, itcha, itchb, lnx2a, LOC100333926, LOC558876, LOC794117, lonrf1, lrsam1, msl2a, msl2b,
nedd4a, nedd4l, pdzrn3a, pdzrn3b, pdzrn4, peli1a, peli1b, peli2, peli3, pja2, ppil2, ppp1r11, prkn, rad18, rbx1, rnf111, rnf115a, rnf121, rnf126, rnf128a, rnf13, rnf130, rnf14, rnf144aa, rnf144ab,
rnf144b, rnf150a, rnf152, rnf167, rnf175, rnf181, rnf19a, rnf19b, rnf215, rnf217, rnf25, rnf7, si:ch1073-440b2, si:ch211-212k18, si:ch211-278j3, si:ch211-284e13, si:ch211-81a5, si:dkey-175g6, siah1, siah2l, skp2, smurf1, smurf2, trim2a, trim2b,
trim32, trim3a, trim3b, trim71, ube4a, ube4b, ubr1, ubr2, ubr3, uhrf1, vhl, vhll, wu:fj30f06, wwp1, wwp2, xiap, zgc:101783, znf598, znrf3
